Organism: Drosophila melanogaster
Source: Alliance of Genome Resources curated wild-type expression

Genes expressed here (1):
- lbe (ladybird early): (prepupal stage P1, immunohistochemistry) PMID:17205126

Structure: tibial depressor muscle cell
Any muscle cell (FBbt:00005074) that is part of some tibial depressor muscle (FBbt:00058845).
Identifier: FBbt:00003322
Synonyms: tibial flexor muscle cell; tidm cell
Parent terms: is a muscle cell of leg depressor muscle; is a muscle cell of leg flexor muscle; part of tibial depressor muscle
